microRNA set: chr11 120014765 120014853
Species: Mus musculus
Database: miEAA, miRBase Cluster precursor

microRNAs (2):
mmu-mir-338, mmu-mir-3065
